Breast_Wu09_30genes
Homo sapiens, GeneSigDB

Table 1 Partial list of tumor-associated LECs genes

Tissue: Breast
Study organism: Human
Platform: affy_U133Plus2
Source paper: PMID 19936789, Table11

Genes (27):
- SNX18 (sorting nexin 18)
- BICRAL (BICRA like chromatin remodeling complex associated protein)
- RPL5 (ribosomal protein L5)
- TMEM123 (transmembrane protein 123)
- LTBP2 (latent transforming growth factor beta binding protein 2)
- SPEN (spen family transcriptional repressor)
- RAP2B (RAP2B, member of RAS oncogene family)
- PDLIM4 (PDZ and LIM domain 4)
- SEMA4C (semaphorin 4C)
- SLC25A37 (solute carrier family 25 member 37)
- FDCSP (follicular dendritic cell secreted protein)
- UCP2 (uncoupling protein 2)
- RPL39 (ribosomal protein L39)
- FOXP1 (forkhead box P1)
- PTPN2 (protein tyrosine phosphatase non-receptor type 2)
- KLHL9 (kelch like family member 9)
- EEF1D (eukaryotic translation elongation factor 1 delta)
- SIDT2 (SID1 transmembrane family member 2)
- RTL6 (retrotransposon Gag like 6)
- CIRBP (cold inducible RNA binding protein)
- ALDH9A1 (aldehyde dehydrogenase 9 family member A1)
- MKI67 (marker of proliferation Ki-67)
- NMI (N-myc and STAT interactor)
- FLT4 (fms related receptor tyrosine kinase 4)
- LRRFIP1 (LRR binding FLII interacting protein 1)
- CALM1 (calmodulin 1)
- PIGR (polymeric immunoglobulin receptor)
